# hsa-miR-543

Organism: Homo sapiens
Source: Harmonizome dataset TargetScan Predicted Nonconserved microRNA Targets
Set type: microRNA
Association: target gene-microRNA associations predicted using nonconserved miRNA seed sequences
Measurement: association by computational motif search

microRNA 543. microRNAs (miRNAs) are short (20-24 nt) non-coding RNAs that are involved in post-transcriptional regulation of gene expression in multicellular organisms by affecting both the stability and translation of mRNAs. miRNAs are transcribed by RNA polymerase II as part of capped and polyadenylated primary transcripts (pri-miRNAs) that can be either protein-coding or non-coding. The primary transcript is cleaved by the Drosha ribonuclease III enzyme to produce an approximately 70-nt stem-loop precursor miRNA (pre-miRNA), which is further cleaved by the cytoplasmic Dicer ribonuclease to generate the mature miRNA and antisense miRNA star (miRNA*) products. The mature miRNA is incorporated into a RNA-induced silencing complex (RISC), which recognizes target mRNAs through imperfect base pairing with the miRNA and most commonly results in translational inhibition or destabilization of the target mRNA. The RefSeq represents the predicted microRNA stem-loop. [provided by RefSeq, Sep 2009] (NCBI Entrez Gene Database, 100126335)

Genes (610):
CHML TUBE1 MRPS9 ABCB11 CCDC112 LOC100507462 DHRS9 FBXO5 TRMT9B SRSF10 BMP2K ACYP1 FRMD7 LRRK2 C5AR1 CCDC144NL WWTR1 CTSC MTX2 HIGD2A RUFY2 ZNF639 FASTKD1 MRPL13 USP53
DDX52 TNFSF11 MED10 CP PAK6-AS1 CD163 IFT74 CYB561D1 ZFAND4 OSBPL2 POU2AF2 ZBTB35 C19orf12 PKD2 ABRA MTARC2 ITPR2 DOP1B IL2 PF4V1 PRSS16 ANO5 PAWR MATN2 NANP
SORD ADAM12 GBP1 ING1 ZNF345 GOLGA6L9 RNF115 CDC20B RABGGTB IYD ZNF367 ERMAP TMEM202 ZNF74 DEK ONECUT2 B3GALT1 RBIS THUMPD1 ITLN1 EREG CCR3 LOC728392 TP63 BEND7
CALHM4 ALDH9A1 ZNF419 TMEM167B ELMOD2 GOLGA6L10 UFD1 PPP1R3D CCDC42 ARHGEF26 CCDC88C HPS5 ST6GALNAC3 DYNLRB1 GOLGA8A GOLGA8B WHAMM TMEM252 CEP41 MAL2 UBE3D FMNL2 WNT16 SMC4 NCR2
NFXL1 HOOK1 HSD3B1 RIOK2 GP5 CNTNAP3 PDK2 DAZ3 DAZ2 VPS13B DAZ1 CTNNA1 CEBPG FAM86C1P DAZ4 MRGPRX2 SLC66A1LP PSMC2 RIOX2 SERPINI1 RUFY3 PGR CEP15 ZSWIM2 DSC1
LAMA3 CD48 CER1 SPAG1 DISC1 ZNF737 RNF7 ZFP91 GLRX PABPC5 PIP4K2C RRAGD PPA1 SLC11A1 MAEL SCP2 FPR2 L3MBTL4 C2orf80 MMP13 PER3 SLC39A10 RRP15 PSG11 MTHFD1L
SNRNP48 TNFAIP6 DNAH8 NEK2 LMNA CCN2 EXOC2 SLCO4C1 SDAD1 DBX2 SLC10A7 LIN54 DEPTOR DDX43 SPG21 FPR3 LOX PSG3 CAMTA1 PSG5 PSG9 BCLAF3 CTBS GSTCD AGK
PI4K2B CAPRIN1 GUCY1A1 RIOX1 COXFA4L3 FAM133B SPOCK3 PRM1 PLEKHA3 DMGDH GTSE1 SBSPON PDZD11 CLEC12A PRAMEF14 SLC18A2 LOC400736 ODAD2 RTN1 NRAS RAB40B CFAP47 IFT81 FBXO47 ZNF277
FAM110C ADAT2 CLDN18 CD302 SUGP2 KCNA3 MFSD8 RFC3 LAMA1 KL FPGT-TNNI3K COMMD2 STEAP4 WNK3 SLN NPFFR2 ZNF594 MIA2 TADA1 BANK1 POLR3G CSRP3 RPE65 NELL2 CCAR1
FAM24A PLXNC1 PEG10 THAP3 GNA14 ZNF814 TM2D3 PPP2R5C C2orf42 LY75-CD302 AMFR GLYCTK RPS6KA5 IRF5 ZXDC VBP1 SCOC NAPB NOLC1 ZMYM5 TRIM61 NTM ZNF573 PTPRB APRG1
GAPVD1 WASF1 LCOR ZNF124 ARL5A VIP RBM4 MTAP CRH ACTL6A FRRS1 MMUT PSPC1 GHITM TCERG1 CRTC3 SP100 LDAH ENTPD4 PREP DSE PLAC8 PDE5A IL1RAP PDCD6
MAP3K20 TANC1 TMEM106B CSGALNACT2 PTPRC FRMD8 RAP2A ARHGAP42 ZNF236 ZBTB24 MAGEB1 WIF1 CMPK1 EEF1E1 STX16 YBX3 DIS3L ESCO2 TBCD DKC1 ALG6 SLC25A40 PLSCR5 PCNX4 EPM2A
TMEM203 MCTP2 SMG1 TXK MRPL19 SIAE MSR1 KLRF1 BTN2A1 MCM9 DLGAP1 PPP1R3C HK2 CCDC191 PRDX3 GATM FAN1 PRRG4 AASS CDKN2AIP CRYBG2 GALNT3 CASP8 SLC13A3 SERP1
STN1 B3GLCT SGPP1 STK25 KMT2E KCNJ1 TGFBI G3BP1 RBMX USP45 GNA12 GSKIP SIAH3 CCDC60 SLC35E3 C12orf56 FDFT1 INCENP RTF1 MTMR1 METTL21A PTGS2 PIGX GRIK2 PEX3
ATM METTL9 ZNF544 DCLK1 TTC19 LRRFIP1 PTPDC1 HELZ ANP32A HSF2 CPNE4 C7orf57 NRCAM DNAAF19 TMA16 RNF41 ZNF598 GGT7 CNOT4 TMEM263 CREBRF DMRT3 RPAP2 RFK EXO5
LHFPL3 ZNF121 SRFBP1 DCAF6 GAB1 DNAAF8 CETN3 ARL6 TRIP13 MYO15A MTCL1 ATP6V1C2 TFRC TMEM181 ELOVL2 TAF5 NAP1L2 TPM3 SPTLC1 SNTN ABCB5 SF3B1 PRRC1 TSPAN18 RCN1
SLC25A21 TMOD3 SGCB PGAP1 CLN8 ABCA10 SKA2 FBXL5 C5orf47 CUBN CCDC117 ARRDC4 FASLG ATG4B GPATCH11 OMA1 SLC30A10 CDH8 KDELR3 DOCK10 GOT2 MTF2 SRSF7 ZFYVE26 MYBL1
TNFSF4 DAD1 ARHGAP29 NTS POLR1F LEPR SFT2D1 TNFSF10 ICE2 PROCR CCDC126 GTF2E1 DCAF11 PBRM1 GDAP2 PLA2G5 KLHL13 BEX2 HBD HERC4 TRADD CAPZA2 CDK1 ZNF879 CNNM3
LRP11 AGL DENND4C MRPS14 THSD7B SRSF3 SMIM7 OSBPL1A PNN CHN1 CXCL1 DDO CSF2RB TRNAU1AP PATJ B3GALT2 TMF1 MBTPS2 SKAP2 PSG6 KITLG RGPD3 DNAJC25 RNF6 NUFIP1
PAXBP1 RECQL STMN2 FBXO34 SUSD5 SLC30A5 RPAP3 LILRB3 GPR75-ASB3 ATP11B EIF2S3 VPS13A CCT8L2 CCP110 SYNPO2L C8orf88 ZNF483 DEFB132 ZNF649 TRAPPC6B TRDMT1 PGPEP1L GCN1 SH3TC2 MIP
FANCF SCAPER DACT1 ZNF675 FAM204A TM7SF3 RCBTB2 ZNF436 TMEM229A CD200R1 SNX31 EBLN2 OTUD1 RAB3IP MRO GON4L IQGAP1 PLD1 PCF11 CAND1 TNKS TESMIN SMAD5 ABHD12B PRKAR2B
FAM43A ARL1 RAD51AP1 PLXNA3 LIFR C9 NADK2 EIF5AL1 RAB27A ERO1A SMLR1 INPP4A BET1 PGBD1 ZNF492 VTA1 FLG2 NOS3 LCE2B SLITRK2 UPB1 B3GNT5 TRPV1 CABLES2 GTPBP3
MCU ASPH CYP7A1 RPL37 MAPRE1 DSC3 ZFYVE16 PATE4 DGKB LRP8 SNAPC3 ELOC MRPL58 SPTLC3 MMP10 IL33 CPOX SHQ1 ZNF398 FBXW2 ZNF793 RHOU LAMP2 INVS ST6GALNAC5
PNLIPRP3 MMP8 BUB3 MRPL22 SLC39A12 CDKN1B POSTN CD1C LMAN1 QDPR RACGAP1 COASY TMED7 MAB21L3 KIF3A ATRNL1 C21orf91 ARHGAP5 DENND1B RGS13 MCUR1 RGS18 CRPPA ABCA1 PCDH20
MSL2 EML6 FLVCR1 ASB3 C1orf226 CNTNAP3B EYS PCDHB3 LRAT SEMA3E

Link: http://www.targetscan.org/cgi-bin/targetscan/vert_70/targetscan.cgi?mirg=hsa-miR-543
